# transepithelial ammonium transport

Organism: Sus scrofa
Source: Gene Ontology annotations
Aspect: biological process
Evidence codes: IEA electronic annotation; ISS sequence or structural similarity

The directed movement of ammonium ions from one side of an epithelium to the other.

Genes annotated directly (4):
- RHBG (Rh family B glycoprotein): involved in, IEA
- RHCG (Rh family C glycoprotein): involved in, IEA; ISS
- SLC12A2 (solute carrier family 12 member 2): involved in, IEA
- SLC9A4 (solute carrier family 9 member A4): involved in, IEA

Identifier: GO:0070634
Parent terms: is a transepithelial transport; is a nitrogen compound transport
